Organism: Homo sapiens
Source: Human Protein Atlas

Genes (202):
- SERPINA4: (cell type enhanced, 2.2 nCPM)
- CD44: (cell type enhanced, 1846.1 nCPM)
- ERICH5: (cell type enhanced, 92.9 nCPM)
- RGS17: (cell type enhanced, 71.3 nCPM)
- TM4SF4: (cell type enhanced, 133.0 nCPM)
- BICC1 (BicC family RNA binding protein 1): (cell type enhanced, 1492.1 nCPM)
- SERPINA6: (cell type enhanced, 5.0 nCPM)
- SLC17A4: (cell type enhanced, 57.2 nCPM)
- RTL4: (cell type enhanced, 30.1 nCPM)
- ZPLD1: (cell type enhanced, 32.9 nCPM)
- HSPH1: (cell type enhanced, 2047.4 nCPM)
- HSD3B7: (cell type enhanced, 26.5 nCPM)
- SLC39A14: (cell type enhanced, 242.2 nCPM)
- AQP1: (cell type enhanced, 346.2 nCPM)
- SERPINA5 (serpin family A member 5): (cell type enhanced, 17.7 nCPM)
- GORAB: (cell type enhanced, 45.1 nCPM)
- TNFAIP2: (cell type enhanced, 224.9 nCPM)
- RASSF9: (cell type enhanced, 91.2 nCPM)
- ADRA2A: (cell type enhanced, 75.3 nCPM)
- ANXA4: (cell type enhanced, 2703.9 nCPM)
- EDN1: (cell type enhanced, 256.3 nCPM)
- TRNP1: (cell type enhanced, 98.1 nCPM)
- CFTR (CF transmembrane conductance regulator): (cell type enhanced, 3336.0 nCPM)
- CITED4 (Cbp/p300 interacting transactivator with ED-rich tail 4): (cell type enhanced, 461.9 nCPM)
- C6: (cell type enhanced, 232.1 nCPM)
- SYNPO: (cell type enhanced, 81.2 nCPM)
- KRT80: (cell type enhanced, 78.4 nCPM)
- PAQR5: (cell type enhanced, 98.3 nCPM)
- NMB: (cell type enhanced, 151.6 nCPM)
- BBC3: (cell type enhanced, 74.7 nCPM)
- EPCAM: (cell type enhanced, 803.5 nCPM)
- BIRC3: (cell type enhanced, 446.2 nCPM)
- ANXA5: (cell type enhanced, 1031.2 nCPM)
- INSIG2: (cell type enhanced, 135.2 nCPM)
- ENC1: (cell type enhanced, 147.0 nCPM)
- HSPA4L (heat shock protein family A (Hsp70) member 4 like): (cell type enhanced, 240.3 nCPM)
- AKAP7: (cell type enhanced, 220.0 nCPM)
- FBXL14: (cell type enhanced, 78.8 nCPM)
- LAD1: (cell type enhanced, 35.7 nCPM)
- VCAM1: (group enriched, 641.2 nCPM)
- TGFB2: (cell type enhanced, 134.2 nCPM)
- SLC28A3: (cell type enhanced, 135.0 nCPM)
- NUAK2: (cell type enhanced, 143.6 nCPM)
- NCEH1: (cell type enhanced, 761.4 nCPM)
- PROSER2: (cell type enhanced, 77.3 nCPM)
- GMNN: (cell type enhanced, 215.2 nCPM)
- PCDH17: (cell type enhanced, 130.7 nCPM)
- ABCC3: (cell type enhanced, 319.1 nCPM)
- LURAP1L: (cell type enhanced, 276.7 nCPM)
- CLCF1: (cell type enhanced, 36.9 nCPM)
- CD83 (CD83 molecule): (cell type enhanced, 412.5 nCPM)
- SALL4: (cell type enhanced, 11.1 nCPM)
- HSP90AA1: (cell type enhanced, 6948.1 nCPM)
- TRPV6: (cell type enhanced, 17.8 nCPM)
- NKX6-1 (NK6 homeobox 1): (cell type enhanced, 24.5 nCPM)
- NR5A2: (cell type enhanced, 424.0 nCPM)
- SPHK1: (cell type enhanced, 77.8 nCPM)
- SERPING1: (cell type enhanced, 639.3 nCPM)
- KRT18: (cell type enhanced, 2851.6 nCPM)
- CCL20: (cell type enhanced, 227.0 nCPM)
- CCN1: (cell type enhanced, 773.5 nCPM)
- NPY1R: (cell type enhanced, 75.0 nCPM)
- PROX1: (cell type enhanced, 167.1 nCPM)
- CREB5: (cell type enhanced, 1172.1 nCPM)
- CLDN10: (cell type enhanced, 479.6 nCPM)
- CCDC198: (cell type enhanced, 145.9 nCPM)
- CA9: (cell type enhanced, 35.2 nCPM)
- DNAJB4: (cell type enhanced, 14.0 nCPM)
- LRG1: (cell type enhanced, 1.4 nCPM)
- TM4SF1: (cell type enhanced, 1483.6 nCPM)
- MORC4: (cell type enhanced, 133.1 nCPM)
- SOD3 (superoxide dismutase 3): (cell type enhanced, 404.5 nCPM)
- SFRP5: (cell type enhanced, 353.3 nCPM)
- MMP7: (cell type enhanced, 1484.7 nCPM)
- GSC: (cell type enhanced, 2.4 nCPM)
- JUN: (cell type enhanced, 3632.0 nCPM)
- CCND1: (cell type enhanced, 537.7 nCPM)
- SLC4A4: (cell type enhanced, 3794.9 nCPM)
- LRRC8E: (cell type enhanced, 17.4 nCPM)
- ARSL: (cell type enhanced, 70.2 nCPM)
- CXCL2: (cell type enhanced, 974.2 nCPM)
- SERPINH1: (cell type enhanced, 236.0 nCPM)
- ALKAL2: (cell type enhanced, 212.1 nCPM)
- MMP1: (cell type enhanced, 159.1 nCPM)
- FGFR4: (cell type enhanced, 47.3 nCPM)
- VPS37D: (cell type enhanced, 10.2 nCPM)
- F11: (cell type enhanced, 11.8 nCPM)
- KRT8: (cell type enhanced, 2480.3 nCPM)
- GBP1: (cell type enhanced, 111.7 nCPM)
- LEFTY1: (cell type enhanced, 178.8 nCPM)
- GLIS3: (cell type enhanced, 1414.4 nCPM)
- TMPRSS3 (transmembrane serine protease 3): (cell type enhanced, 28.8 nCPM)
- ERP27: (cell type enhanced, 50.9 nCPM)
- HSPD1 (heat shock protein family D (Hsp60) member 1): (cell type enhanced, 1374.2 nCPM)
- UNC5CL: (cell type enhanced, 19.5 nCPM)
- NEURL3 (neuralized E3 ubiquitin protein ligase 3): (cell type enhanced, 181.3 nCPM)
- MAP3K21 (mitogen-activated protein kinase kinase kinase 21): (cell type enhanced, 142.1 nCPM)
- TM4SF18: (cell type enhanced, 36.3 nCPM)
- CCL2: (cell type enhanced, 2177.0 nCPM)
- EEPD1 (endonuclease/exonuclease/phosphatase family domain containing 1): (cell type enhanced, 243.3 nCPM)
- C6orf141: (cell type enhanced, 88.3 nCPM)
- ITGB1: (cell type enhanced, 750.3 nCPM)
- ANXA3: (cell type enhanced, 370.7 nCPM)
- DEPP1: (cell type enhanced, 170.7 nCPM)
- LOC122539214: (cell type enhanced, 1.6 nCPM)
- NR0B2: (cell type enhanced, 86.0 nCPM)
- TNFRSF12A: (cell type enhanced, 587.9 nCPM)
- CXCL1: (cell type enhanced, 1126.8 nCPM)
- RHBDF1: (cell type enhanced, 32.7 nCPM)
- RASGRP3: (cell type enhanced, 160.2 nCPM)
- CCN2: (cell type enhanced, 628.1 nCPM)
- PMEPA1: (cell type enhanced, 905.2 nCPM)
- PDE3A: (cell type enhanced, 665.0 nCPM)
- CARD10: (cell type enhanced, 29.5 nCPM)
- TNFRSF11A: (cell type enhanced, 47.7 nCPM)
- NFKBIE: (cell type enhanced, 50.7 nCPM)
- IL32: (cell type enhanced, 848.1 nCPM)
- CYS1: (cell type enhanced, 115.8 nCPM)
- MYO1B: (cell type enhanced, 354.7 nCPM)
- FJX1: (cell type enhanced, 21.7 nCPM)
- POU6F2: (cell type enhanced, 168.4 nCPM)
- TRIB3: (cell type enhanced, 33.3 nCPM)
- MYRF: (cell type enhanced, 55.4 nCPM)
- CXCL6: (cell type enhanced, 66.8 nCPM)
- MRPL18: (cell type enhanced, 488.6 nCPM)
- JCAD: (cell type enhanced, 88.4 nCPM)
- BEX1: (cell type enhanced, 198.9 nCPM)
- PLPP2: (cell type enhanced, 187.3 nCPM)
- SLC3A1: (cell type enhanced, 200.2 nCPM)
- ADORA1: (cell type enhanced, 30.8 nCPM)
- OR9Q1: (cell type enhanced, 14.4 nCPM)
- VTCN1: (cell type enhanced, 118.8 nCPM)
- HHEX (hematopoietically expressed homeobox): (cell type enhanced, 158.1 nCPM)
- SEC14L6: (cell type enhanced, 12.5 nCPM)
- CSF1: (cell type enhanced, 107.7 nCPM)
- GATA6: (cell type enhanced, 141.1 nCPM)
- FAM149A: (cell type enhanced, 168.2 nCPM)
- VGLL3: (cell type enhanced, 128.0 nCPM)
- ENSG00000289281: (cell type enhanced, 1.0 nCPM)
- DUOXA2 (dual oxidase maturation factor 2): (cell type enhanced, 132.4 nCPM)
- PLA2G4C: (cell type enhanced, 121.9 nCPM)
- ENSG00000258691: (cell type enhanced, 5.9 nCPM)
- SOX9: (cell type enhanced, 203.3 nCPM)
- BAG3: (cell type enhanced, 591.8 nCPM)
- HSD17B2: (cell type enhanced, 154.1 nCPM)
- DNAJB1: (cell type enhanced, 2411.4 nCPM)
- HSP90AB1: (cell type enhanced, 2924.7 nCPM)
- SYT6: (cell type enhanced, 29.9 nCPM)
- STK17A: (cell type enhanced, 385.0 nCPM)
- FGFR3: (cell type enhanced, 86.9 nCPM)
- GOLGA7B: (cell type enhanced, 18.9 nCPM)
- CLDN9: (cell type enhanced, 31.2 nCPM)
- SLC6A20: (cell type enhanced, 53.7 nCPM)
- C17orf67: (cell type enhanced, 64.6 nCPM)
- ONECUT2: (cell type enhanced, 156.9 nCPM)
- CCDC141: (cell type enhanced, 113.8 nCPM)
- IL17C: (cell type enhanced, 1.6 nCPM)
- DCDC2: (cell type enhanced, 574.2 nCPM)
- PPP1R1B: (cell type enhanced, 192.2 nCPM)
- CRYAB: (cell type enhanced, 1898.2 nCPM)
- SCTR: (cell type enhanced, 520.1 nCPM)
- UBD: (cell type enhanced, 1.7 nCPM)
- CLU: (cell type enhanced, 3168.6 nCPM)
- IL15RA: (cell type enhanced, 47.7 nCPM)
- MUC6: (cell type enhanced, 19.1 nCPM)
- COL18A1: (cell type enhanced, 351.7 nCPM)
- GUCY1A2: (cell type enhanced, 120.6 nCPM)
- PDX1: (cell type enhanced, 24.9 nCPM)
- APOBEC2: (cell type enhanced, 35.1 nCPM)
- APOBEC3B: (cell type enhanced, 2.9 nCPM)
- PTX3: (cell type enhanced, 37.1 nCPM)
- C3: (cell type enhanced, 642.3 nCPM)
- BARX2: (cell type enhanced, 306.1 nCPM)
- LIF: (cell type enhanced, 105.9 nCPM)
- CCL7: (group enriched, 15.3 nCPM)
- HUNK: (cell type enhanced, 83.4 nCPM)
- F2RL1: (cell type enhanced, 77.6 nCPM)
- PKHD1: (cell type enhanced, 963.9 nCPM)
- RIPK2: (cell type enhanced, 302.7 nCPM)
- TGFA: (cell type enhanced, 150.7 nCPM)
- CLDN1 (claudin 1): (cell type enhanced, 502.7 nCPM)
- CX3CL1: (cell type enhanced, 77.8 nCPM)
- MNX1 (motor neuron and pancreas homeobox 1): (cell type enhanced, 77.1 nCPM)
- TRIM47 (tripartite motif containing 47): (cell type enhanced, 88.0 nCPM)
- HABP2: (cell type enhanced, 42.8 nCPM)
- TESC: (cell type enhanced, 304.7 nCPM)
- CLDN14: (cell type enhanced, 13.4 nCPM)
- GDF15: (cell type enhanced, 766.1 nCPM)
- FLRT2: (cell type enhanced, 737.9 nCPM)
- MGAM2: (cell type enhanced, 3.9 nCPM)
- FGF19: (group enriched, 9.3 nCPM)
- IGSF23: (cell type enhanced, 19.8 nCPM)
- PTPRH: (cell type enhanced, 29.8 nCPM)
- ABHD3: (cell type enhanced, 464.1 nCPM)
- TFPI2: (cell type enhanced, 1122.9 nCPM)
- FOXA2: (cell type enhanced, 58.1 nCPM)
- BMP2: (cell type enhanced, 92.0 nCPM)
- KIF12: (cell type enhanced, 66.8 nCPM)
- NFKB2: (cell type enhanced, 84.1 nCPM)
- CDC42EP1: (cell type enhanced, 195.7 nCPM)
- ONECUT1 (one cut homeobox 1): (cell type enhanced, 173.7 nCPM)
- MINAR1: (cell type enhanced, 19.7 nCPM)

Gene class: Elevated expression in Pancreatic duct cells (cell type)
